BL7502 (VPRBP)
Homo sapiens, Harmonizome dataset NURSA Protein Complexes

Set type: protein complex
Association: protein-protein complex associations by identification of protein in complex recovered using IP-MS
Measurement: protein complex by immuno-precipitation followed by mass spectrometry

Genes (363):
ABCF1, ACTG1, ACTG2, ACTL6A, AKR7A2, ALDH16A1, ALYREF, ANLN, ANXA1, ANXA2, API5, ARL1, ATP6V1H, ATR, B3GLCT, BAIAP2L1, BLM, C4B, CAND1, CAPZA1, CAPZB, CARMIL1, CBX3, CBX8, CCAR2,
CCNT1, CCT2, CCT3, CCT4, CCT5, CCT6A, CCT7, CCT8, CD2AP, CDC20, CDC5L, CDK9, CEP170, CHERP, CHTF18, CKAP5, CLASP1, CLASP2, CLTC, CNOT1, CNOT11, CNTLN, COIL, COPZ1, CPSF6,
CSE1L, CTNNA1, CTNND1, CUL4A, CYFIP1, DCD, DCTN1, DCTN2, DDB1, DDIT4, DDX17, DDX19A, DDX39A, DDX3X, DDX3Y, DDX42, DDX46, DDX5, DDX52, DDX56, DES, DHX15, DIAPH1, DIDO1, DLL3,
DNAAF5, DNM1L, DNM2, DSP, DUSP9, EEF1A1, EEF1A2, EFTUD2, EHD4, EIF2AK4, EIF2B4, EIF2S1, EIF3C, EIF3F, EIF3H, EIF4A1, EIF4A2, EIF4A3, EIF4G1, ELOA, ELOC, ENO1, EPPK1, EPRS1, ERH,
ERICH3, ETS2, FAF1, FBL, FBXL19, FEN1, FIP1L1, FIS1, FLNA, FNBP4, FUBP1, FUS, GAPDH, GAPVD1, GATAD2B, GIGYF2, GPI, GTF2H2, GTF2H4, GTF2I, GTF3C3, GTF3C5, GTSE1, H2AC7, HAUS6,
HCFC1, HDAC1, HDAC2, HDLBP, HEATR1, HELLS, HLTF, HNRNPA1, HNRNPA2B1, HNRNPA3, HNRNPD, HNRNPF, HNRNPH1, HNRNPH3, HNRNPK, HNRNPLL, HNRNPM, HNRNPR, HNRNPU, HNRNPUL2, HRNR, HSF1, HSP90AA1, HSP90AB1, HSP90B1,
HSPA1B, HSPA1L, HSPA2, HSPA5, HSPA6, HSPA8, HSPA9, HSPB1, HSPD1, INO80, IPO5, IQGAP1, JAM3, KHDRBS1, KHSRP, KIF23, KIF2C, KIFC1, KNSTRN, KPNA1, KPNA2, KPNB1, LAS1L, LDHA, LIG3,
LMNA, LRRN1, MAD1L1, MAD2L1, MAGED2, MAP2K2, MAP2K7, MAP7, MATR3, MCRS1, MED4, MFAP4, MGA, MKI67, MSH2, MSH6, MTA2, MTCL1, MYBBP1A, NACA, NAT10, NBN, NCAPD3, NCAPG, NDRG1,
NELFA, NELFCD, NIBAN2, NOLC1, NONO, NOP2, NPHP3, NPM1, NSD3, NUMA1, NUP107, NUP153, NUP155, NUP205, OCSTAMP, ORC4, PABPC4, PARP1, PATL1, PCBP1, PCBP2, PCBP3, PDCD10, PDCD6IP, PDS5A,
PEBP1, PFKP, PGK1, PHF8, PIAS4, PKP3, PLIN3, PLK1, PNO1, POLD2, POLDIP3, POLR1A, POLR1C, POLR1E, POLR1G, POU2F3, PPIA, PRC1, PRDX1, PRDX6, PRKDC, PRPF19, PRPF31, PRPF40A, PRPF6,
PRPF8, PSMA5, PSMC2, PSMC6, PSME3, PSPC1, PTBP1, PUF60, PUM1, RACGAP1, RAD50, RANBP6, RANGAP1, RAVER1, RBBP5, RBM10, RBM14, RBM15, RBM25, RBM39, RBMX, RCOR1, RFC1, RFC2, RFC3,
RFC4, RIF1, RPA2, RPL19, RPRD2, RRP12, RUVBL1, RUVBL2, RXRB, SART1, SART3, SCAF8, SCGN, SEPTIN2, SEPTIN9, SF3B1, SF3B2, SF3B3, SFPQ, SH3KBP1, SKIC2, SLC41A2, SLTM, SLU7, SMARCA4,
SMARCA5, SMARCAD1, SMARCC2, SMC1A, SMC2, SMC3, SNRPD3, SNRPF, SP1, SPAG5, SRRM2, SYDE1, SYMPK, SYNE2, TAF10, TAGLN2, TAGLN3, TARDBP, TBC1D1, TBC1D15, TBL3, TCOF1, TERF2IP, TIAL1, TKT,
TLNRD1, TMEM263, TMPO, TNPO2, TOP2A, TOP3A, TOX4, TPI1, TRIM28, TRIP13, TTF2, TTK, TUBA1C, TUBA3E, TUBB, TUBB2A, TUBB4B, TUBB6, TUBB7P, U2AF1, UBA52, UBAP2L, UBR5, UBTF, VIM,
WAPL, WDR36, WDR5, WIZ, WTAP, XPO1, XRCC5, XRCC6, YWHAE, YWHAZ, ZC3H11A, ZC3HC1, ZFC3H1
